Gene set: hsa-miR-876-3p
Species: Homo sapiens
Database: Harmonizome dataset TargetScan Predicted Nonconserved microRNA Targets
Link: http://www.targetscan.org/cgi-bin/targetscan/vert_70/targetscan.cgi?mirg=hsa-miR-876-3p
Set type: microRNA
Association: target gene-microRNA associations predicted using nonconserved miRNA seed sequences
Measurement: association by computational motif search

Genes (381):
EGFR, DIPK2A, HOPX, SGK1, MTDH, IFNA4, IFNA17, IRF6, JAG2, IFNA7, IFNA14, ITSN1, GATA1, DPH6, GLG1, RNF20, ABCA13, EPO, NIFK, DMD, ITPRID2, IFNA16, WIPF2, ERVFRD-1, METTL2A,
LAMP3, NFAT5, SRP9, NSD3, MRPL3, ELSPBP1, KCND2, OAS3, ZNF654, ADRA1A, ALG13, SAA2, ZNF75A, CDKN3, SETDB2, PRKCD, SOWAHD, METTL2B, AMD1, TMEM74, PBLD, GPC6, MED1, WWC1, ACAA2,
SLC25A23, RNF11, BRD8, NT5C3B, MARCKS, CDV3, HIF3A, IFIT3, DBF4, DAPP1, HEPHL1, PCDHB3, CEP57, CYP27B1, ANKRD27, DGKI, FOXA3, POGLUT2, GDAP1L1, ZMAT4, DNAI1, PLAAT2, CD84, PURG, PAQR5,
SNAP25, GDAP2, C22orf39, C11orf16, SERPINB7, ARL2BP, MCL1, IGF2, TMEM47, TSPAN6, KRTAP9-2, RHEX, IL18BP, MYO1E, WNT6, EGFL8, RALGPS2, ARL6IP5, DYNLT1, CCDC43, LIMS1, KRTAP9-8, MASP1, NME9, KRTAP5-10,
RGPD3, GCH1, OLR1, RPS6KA1, ODF2L, GCC2, IVNS1ABP, ZNF547, TEX28, UBQLNL, ENOX2, FAM89A, WDR64, PATE2, NBR1, RGPD5, RGPD6, RGPD4, RGPD8, PALD1, PSMC2, PCDHB5, ETV5, CLBA1, TNFAIP8,
ZNF304, GLIPR2, KAT2B, ST6GALNAC3, SOS1, ZC3HAV1, KRTAP9-4, VCPIP1, LTBP4, MYH11, ZNF623, PEX39, DRC3, PRR5L, SLC68A1, ZNF22-AS1, ZNF333, DNAJC6, POLR2M, PLIN1, ING5, APH1A, KATNBL1, KRTAP5-2, PDCD2,
SPRR3, RAB15, PKD2, FGFR1OP2, KIF20A, PSMD5, FUT7, DYDC2, OPA3, RBP3, CNKSR2, KRTAP5-11, GCOM1, FOXL2NB, NWD1, LRRC41, UBE2V1, MOB3B, BSDC1, NMUR1, PEDS1-UBE2V1, GCNT4, GP9, AK9, MUC21,
PDSS1, SRP14, TCAIM, MVD, SLC26A9, RBM47, KLHL20, SGMS1, PMPCB, TRIM31, SC5D, XK, ROM1, PIP4K2B, ELP3, TMEM254, PODN, TFR2, UBE2E1, SLC22A13, ESR2, MMP11, TGIF2-RAB5IF, BMPR1A, ZNF561-AS1,
PEX2, MAGI3, SLC7A14, KRABD3, NBPF14, GREM2, PURB, MOB3A, GRM6, RAB5IF, ZNF621, MCTP2, MCIDAS, CTSC, SORBS2, BPGM, RRAS, HACE1, ZNF365, PHF20L1, TGFB3, UBAP1, CAPN12, SIX3, KIF13B,
NBPF15, SLC22A12, ATXN7, TRIM64, ARMC1, TYRP1, HSBP1L1, LARP6, MSANTD3, HBP1, GEM, ACSM2A, SLC35E1, CTSF, EBF2, FNDC3B, TRIM64B, FCRLA, LONRF2, RANBP3L, ACBD7, TCOF1, ZNF362, NACC1, RNFT1,
PPIC, MOK, RRP15, RNF214, TBXA2R, PCP4L1, FCGR3A, FCGR3B, HOXB9, ME2, SEPTIN6, PTPN23, KIF16B, STARD8, SORCS2, TBC1D3C, CARD8, SP100, GLI3, RGS6, TIMM8B, ZDHHC5, KCNIP1, ZFP36L2, SPCS1,
PDE11A, TBC1D3F, COMMD7, ZNF552, ANK3, IGSF23, SNX20, PDGFA, NIPAL4, PCNP, TOM1, CGGBP1, TNFRSF8, ZNF629, BAG2, NFAM1, OR9Q1, G0S2, PARP1, KDM4B, DHX35, AFG1L, CREB3L2, AK5, FKBP5,
PTAFR, SCOC, MFN1, NPAT, C7, HACL2, RAD54B, RANBP2, MLX, TPCN1, STX16, FANCB, ERMAP, WDFY3, UROC1, FUT5, CNTNAP3B, SLU7, TRIM45, LINC01565, PPP1R9A, ZNF716, PRDX3, COPZ1, CD274,
BBS2, ZNF614, NAV3, SGO1, MOCS3, AVPR1A, LYNX1, IFNA21, ZNF441, COL25A1, KRT76, ANO6, EPS8L3, NUP62, DUSP3, NAA11, UBR1, AMMECR1, UFL1, RPL22L1, FNDC1, ADGRA2, FOXD4, SCN3A, ETV6,
HEMK1, SIX5, RNF185, POLL, TP53, MPRIP, FUT8, TMEM61, MBD4, DTNA, NUAK2, RPL10, BMERB1, ZNF148, INA, FHL3, TBC1D3, RIC1, RASGRP3, SYNPO2, CD200R1L, NETO1, ANKRD46, MINDY2, CDCP1,
ZDBF2, TBC1D3H, LINC03122, EYA4, TFDP2, TMTC3
